# MPRIP

Organism: Homo sapiens
Source: Harmonizome dataset Pathway Commons Protein-Protein Interactions
Set type: interacting protein
Association: protein-protein associations from low-throughput or high-throughput protein-protein interaction data
Measurement: association by data aggregation

myosin phosphatase Rho interacting protein.  (NCBI Entrez Gene Database, 23164)

Genes (362):
ABLIM1, ABLIM3, ACACA, ACTA1, ACTB, ACTBL2, ACTC1, ACTG1, ACTG2, ACTN1, ACTN4, ACTR2, ACTR3, AGAP2, ALYREF, ANXA2, ANXA6, AP2A1, AP2B1, AP2M1, AP2S1, AP3D1, APLP1, ARHGAP32, ARPC1A,
ARPC2, ARPC3, ARPC4, ARPC5, ARR3, ARRB1, ARRB2, ATAD3A, ATP5F1A, ATP5F1B, ATR, ATXN7, BACH2, BCLAF1, CALD1, CALM1, CAMK2D, CAPZB, CBLB, CBR1, CCM2L, CD59, CDK1, CFL1, CFL2,
CKAP4, CLTA, CLTC, CNGA3, CORO1B, CORO1C, CPA1, CPNE8, CSN2, CTTN, DAPK3, DBN1, DDX39B, DDX5, DDX6, DGKE, DGKG, DGKH, DGKZ, DHRS2, DHX9, DKC1, DLD, DLST, DMD,
DNAH3, DNAJA2, DNM1, DPY30, DST, DUT, DYNLL1, EEF1A1, EEF1A2, EEF1G, EEF2, EGFR, EIF3I, EIF4A1, EIF4A3, EIF4B, EPPK1, FASN, FBXO25, FLII, FLNA, FLNB, FSCN1, G3BP1, GMFB,
GRB2, GRWD1, GSN, GSTM1, GSTM3, GSTP1, H1-10, H1-2, H2AC13, H2AC19, H2AC21, H2AX, H2BC17, H2BC9, H3-3A, H3C2, H4C6, HADHB, HDLBP, HNRNPA1, HNRNPA2B1, HNRNPA3, HNRNPF, HNRNPH1, HNRNPH2,
HNRNPK, HNRNPM, HNRNPU, HSP90AA1, HSP90AB1, HSPA1B, HSPA1L, HSPA5, HSPA7, HSPA8, HSPA9, HSPB1, HSPD1, HTRA1, IGF2BP2, IKBKG, ILF3, IMPDH2, INA, IPO7, IQGAP1, ITPR3, KCTD3, KIF26A, KIF2C,
KIF3A, KRT17, KRT18, KRT7, KRT8, KTN1, LIMA1, LMNA, LMO7, LRP1B, LRP4, LRRFIP2, LRRK2, LUC7L2, LUZP1, MAP1B, MAP3K1, MAP3K3, MATR3, MYH1, MYH10, MYH14, MYH9, MYL12A, MYL12B,
MYL6, MYO18A, MYO1A, MYO1B, MYO1C, MYO3B, MYO6, NAA38, NDUFS1, NEXN, NOLC1, NONO, NOP10, NOS3, NPM1, NUCLEOLIN, P4HB, PABPC1, PAN2, PAWR, PCMT1, PDCD6, PDLIM7, PFKFB3, PHGDH,
PIAS4, PIK3C2A, PIK3R2, PKM, PLA1A, PLEC, PLS3, POLR1A, POLR1C, POLR1E, POLR1G, POLR2E, POTEKP, PPIA, PPM1A, PPM1B, PPP1CB, PPP1R12A, PPP1R12C, PPP1R9B, PPP3CA, PPP6R3, PRDX1, PRKDC, PRMT5,
PTBP1, PTCH2, PTPN11, RAB11FIP5, RAB1A, RACGAP1, RAI14, RANBP9, RBBP7, RBM10, RCC2, RGS3, RHOA, RIPK3, ROCK1, RPA1, RPA2, RPA3, RPL10, RPL12, RPL18, RPL18A, RPL21, RPL22, RPL23,
RPL23A, RPL24, RPL26, RPL27, RPL27A, RPL3, RPL30, RPL31, RPL35A, RPL36, RPL4, RPL6, RPL7, RPL7A, RPLP2, RPS11, RPS13, RPS14, RPS15A, RPS16, RPS17, RPS18, RPS2, RPS20, RPS23,
RPS25, RPS26, RPS28, RPS3, RPS3A, RPS5, RPS8, RPS9, RUVBL1, RUVBL2, S100A6, S100A9, SAFB2, SAG, SCIN, SCYL2, SDC3, SERPINH1, SF3B2, SFN, SHC1, SHMT2, SLC25A3, SLC25A4, SMARCA5,
SMU1, SNRPD1, SNRPD2, SOS1, SPECC1, SPECC1L, SPIN1, SPTAN1, SPTBN1, SRP14, SRP9, SRRM2, SRSF10, SSBP1, STK38, STK38L, STXBP5, SVIL, SYNPO, TAOK2, TCOF1, TFAP2A, THRAP3, TMOD3, TMPO,
TPM1, TPM2, TPM4, TTN, TUBA1B, TUBA1C, TUBA3C, TUBA4A, TUBB, TUBB2A, TUBB3, TUBB4B, TUFM, UACA, UBA52, UBB, UBC, UGDH, USP24, VAV2, VAV3, VIM, WDR1, WDR77, XRCC5,
XRCC6, YBX1, YES1, YTHDC1, YWHAB, YWHAE, YWHAG, YWHAH, YWHAQ, YWHAZ, ZRANB2, ZYX

Link: http://www.ncbi.nlm.nih.gov/gene/23164
